# ZInEP study CNV analysis

Organism: Homo sapiens
Source: Enrichr library Enrichr Users Contributed Lists 2020
Set type: gene lists contributed by users
Resource: https://maayanlab.cloud/Enrichr

Genes (107):
ACP6 ACYP2 ADAMTS2 ADCYAP1R1 AQP1 ARHGAP11A ARL2 ATG2A AVEN BATF2 BCL9 BFSP1 CCDC50 CDC42BPG CDH19 CHD1L CHIC1 CHRM5 CRHR2 CSMD1 CYB5R4 CYFIP1 CYP2C18 CYP2C19 CYP2C9
DGKB DIAPH2 DMD DSTN EHD1 EMC4 EMC7 FAM78B FGD1 FMN1 FMO5 FOXD4 FOXD4L1 FOXD4L3 FOXD4L4 FOXD4L5 FOXD4L6 GATA3 GHRHR GJA5 GJA8 GPHA2 GPHRA GPHRB GREM1
GRIK2 HERC3 INMT IQGAP1 LPCAT4 MAP4K2 MEN1 MIR192 MIR194-2 NAALADL1 NIPA1 NIPA2 NOP10 NRXN2 PCDH15 PCSK2 PDE4D PDZK1 PDZK1P1 PHKB PIK3R1 PIWIL2 PPP2R5B PPP3CC PRKAB2
PYGM RASGRP2 RCSD1 RHBDD1 RHBDL3 RHOT1 RIPPLY2 RYR3 SAC3D1 SCG5 SEC31A SF1 SLC12A6 SLC22A12 SLC2A13 SLC36A4 SLC39A14 SNX15 SPTBN1 THSD7A TMCO5B TMEM106B TSPYL1 TSPYL6 TUBGCP5
VAT1L VWDE WASH2P WASH3P WASH4P WASH6P WASHC1
